GO term: postsynaptic density, intracellular component
Species: Homo sapiens
Database: Gene Ontology annotations
Description: A network of proteins adjacent to the postsynaptic membrane forming an electron dense disc. Its major components include neurotransmitter receptors and the proteins that spatially and functionally organize neurotransmitter receptors in the adjacent membrane, such as anchoring and scaffolding molecules, signaling enzymes and cytoskeletal components.
Identifier: GO:0099092
Parent terms: is a postsynaptic specialization, intracellular component; part of postsynaptic density
Aspect: cellular component
Evidence codes: IBA biological aspect of ancestor; IDA direct assay; IEA electronic annotation; IEP expression pattern; IMP mutant phenotype; ISS sequence or structural similarity

Genes annotated directly (8):
- DLG4 (discs large MAGUK scaffold protein 4): is active in, ISS (part of hippocampal neuron)
- GRIA1 (glutamate ionotropic receptor AMPA type subunit 1): located in, IEA
- PRR7 (proline rich 7, synaptic): is active in, IBA; IEA
- PSD (pleckstrin and Sec7 domain containing): located in, IEA
- PTEN (phosphatase and tensin homolog): is active in, ISS (part of hippocampal neuron)
- SLC30A1 (solute carrier family 30 member 1): located in, IEA
- TANC1 (tetratricopeptide repeat, ankyrin repeat and coiled-coil containing 1): is active in, IBA
- USP6 (ubiquitin specific peptidase 6): is active in, IDA (part of glutamatergic synapse; part of hippocampal formation) PMID:31841517; IEP (part of glutamatergic synapse; part of hippocampal formation) PMID:31841517; IMP (part of glutamatergic synapse; part of hippocampal formation) PMID:31841517

Genes annotated directly: is active in, IEA (14):
ACTN2, BAIAP2, CFL1, CRIPT, CTNNA2, CTNNB1, FABP5, FAM81A, FYN, GRID2IP, IQSEC1, PTK2B, SH3GL3, TNIK
